Organism: Homo sapiens
Source: DSigDB
Evidence: kinase inhibitor profiling, GSK panel

Targets (5):
- FLT1 (fms related receptor tyrosine kinase 1): 8.85% of control activity at 1uM
- ABL1 (ABL proto-oncogene 1, non-receptor tyrosine kinase): 7.65% of control activity at 1uM; 11.3% of control activity at 1uM; 11.71% of control activity at 1uM; 9.53% of control activity at 1uM
- KIT (KIT proto-oncogene, receptor tyrosine kinase): 11.48% of control activity at 1uM
- LYN (LYN proto-oncogene, Src family tyrosine kinase): 15.0% of control activity at 1uM
- FLT4 (fms related receptor tyrosine kinase 4): 5.15% of control activity at 0.1uM; -3.71% of control activity at 1uM

Compound: GW654652C
